# PMC7386311-mmc2.xlsx-string Protein Annotations Down-Node

Organism: Homo sapiens
Source: Enrichr library Rummagene signatures
Set type: gene sets mined from supplementary tables of open-access papers
Resource: https://rummagene.com/

Labelled down (17):
ANKAR, CSF1R, DNAH7, FAM181B, IFITM10, KCNE3, LGI3, MAOB, MYLK, NID1, PAK5, PDK4, RCSD1, STON1, STON1-GTF2A1L, THSD7A, VASH1

Study: PMC7386311
